microRNA set: GO0060373 regulation of ventricular cardiac muscle cell membrane depolarization
Species: Mus musculus
Database: miEAA, miRWalk GO mature

microRNAs (12):
- mmu-miR-122-5p
- mmu-miR-149-5p
- mmu-miR-15a-5p
- mmu-miR-17-5p
- mmu-miR-181a-5p
- mmu-miR-1a-3p
- mmu-miR-206-3p
- mmu-miR-301b-3p
- mmu-miR-324-3p
- mmu-miR-425-5p
- mmu-miR-7b-5p
- mmu-miR-9-5p
